Organism: Homo sapiens
Source: DisGeNET, all sources
Class: Organ or Tissue Function

Score 0.1 to 0.3 (16):
- ANK1 (ankyrin 1)
- CA2 (carbonic anhydrase 2)
- CALR (calreticulin)
- EPB42 (erythrocyte membrane protein band 4.2)
- FGFR2 (fibroblast growth factor receptor 2)
- JAK2 (Janus kinase 2)
- LBR (lamin B receptor)
- MPL (MPL proto-oncogene, thrombopoietin receptor)
- SLC4A1 (solute carrier family 4 member 1 (Diego blood group))
- SPTA1 (spectrin alpha, erythrocytic 1)
- SPTB (spectrin beta, erythrocytic)
- RBM10 (RNA binding motif protein 10)
- TNFSF11 (TNF superfamily member 11)
- VPS45 (vacuolar protein sorting 45 homolog)
- OSTM1 (osteoclastogenesis associated transmembrane protein 1)
- TET2 (tet methylcytosine dioxygenase 2)

Disease: Extramedullary Hematopoiesis Function
UMLS: C0018952
